GO term: endothelial cell morphogenesis
Species: Gallus gallus
Database: Gene Ontology annotations
Description: The change in form (cell shape and size) that occurs during the differentiation of an endothelial cell.
Identifier: GO:0001886
Parent terms: is a epithelial cell morphogenesis; part of endothelial cell development
Aspect: biological process
Evidence codes: IBA biological aspect of ancestor; IEA electronic annotation; ISS sequence or structural similarity

Genes annotated directly (5):
- AMOTL2 (angiomotin like 2): involved in, IEA
- CDH5 (cadherin 5): involved in, IEA; ISS
- COL18A1 (collagen, type XVIII, alpha 1): involved in, IBA
- EMID1 (EMI domain containing 1): involved in, IBA
- STC1 (stanniocalcin 1): involved in, IEA
